Organism: Homo sapiens
Source: miEAA, NPInter precursor

microRNAs (1):
- hsa-mir-98

microRNA set: RP11-348J24.2
